Organism: Candida parapsilosis CDC317
Source: Gene Ontology annotations
Aspect: molecular function
Evidence codes: IEA electronic annotation

Genes annotated directly (2):
- RAD10 (Rad10p): enables, IEA
- CPAR2_407730 (ubiquitin domain-containing protein DSK2): enables, IEA

Further genes annotated to more specific terms (1):
- DDI1 (Ddi1p)

GO term: polyubiquitin modification-dependent protein binding
Binding to a protein upon poly-ubiquitination of the target protein.
Identifier: GO:0031593
Parent terms: is a modification-dependent protein binding
Child terms with annotated genes: K48-linked polyubiquitin modification-dependent protein binding (1)
